Swr1 complex
Caenorhabditis elegans, Gene Ontology annotations

A multisubunit protein complex that is involved in chromatin remodeling. It is required for the incorporation of the histone variant H2AZ into chromatin. In S. cerevisiae, the complex contains Swr1p, a Swi2/Snf2-related ATPase, and 12 additional subunits.

Identifier: GO:0000812
Synonyms: SWR-C
Parent terms: is a histone deacetylase complex; is a INO80-type complex; part of nuclear chromosome
Aspect: cellular component
Evidence codes: IBA biological aspect of ancestor

Genes annotated directly: part of, IBA (7):
- ekl-4 (DNA methyltransferase 1-associated protein 1)
- zhit-1 (HIT-type domain-containing protein)
- ssl-1 (Helicase ssl-1)
- ruvb-2 (RuvB-like 2)
- vps-72 (Vacuolar protein sorting-associated protein 72 homolog)
- ruvb-1 (RuvB-like 1)
- arp-6 (Actin-like protein C08B11.6)
